Relations of Homo sapiens PPFIA1 in MSigDB transcription factor motif sets, through Pathway Commons

PPFIA1 has its expression controlled by GTF3A; NFIL3; TEAD1.